Pathway: Protein Synthesis: Asparagine
Species: Rattus norvegicus
Database: SMPDB, Enrichment Map gene sets
Identifier: SMP0111854
Note: members projected from human orthologs

Genes (61):
Uba52, Rps17l2, Rpl15, Rps6, Rps21, Rpl31, Rpl23a, LOC100360522, Rpl18, Rpl35, Rpl39, Rpl17, Rps16l1, Rpl10, Rps29, Rpl22, Rpsa, Rpl14, Rps15a, Rpl23, Rps8, Rpl19, Rpl28, Rps23, Rpl27,
Rpl4, Rack1, Rps14, Rps27, Rpl3, Rpl37, Rps7, Rps3a, Rps11, Rpl30, Rps18l1, Fau, Rpl13a, Rpl35a, Rps2, Rpl18a, Rpl7, Rplp0, Rps10, Rps5, Rpl13, Rps19, Rpl34, Rps25, Rpl32,
Rps26, Rpl26, Rpl8l1, Nars1, Rplp2, Rps12, Rpl11, Rps3, Rps20l2, Rpl27a, Rpl24
